Set: PMC6703304 F3
Species: Homo sapiens
Database: Enrichr library PFOCR Pathways 2023
Study: PMC6703304
Set type: genes read from a pathway figure of a published paper
Resource: https://pfocr.wikipathways.org/

Genes (27):
- CGAS (cyclic GMP-AMP synthase)
- DDX41 (DEAD-box helicase 41)
- FCGR2A (Fc gamma receptor IIa)
- FCGR3
- IFI16 (interferon gamma inducible protein 16)
- IFI203
- IFI203-PS
- IFI204
- IFI205
- IFI206
- IFI207
- IFI208
- IFI209
- IFI211
- IFI213
- IFI214
- IRAK4 (interleukin 1 receptor associated kinase 4)
- IRF3 (interferon regulatory factor 3)
- IRF5 (interferon regulatory factor 5)
- IRF7 (interferon regulatory factor 7)
- IRF8 (interferon regulatory factor 8)
- MAVS (mitochondrial antiviral signaling protein)
- MNDAL
- MYD88 (MYD88 innate immune signal transduction adaptor)
- TLR7 (toll like receptor 7)
- TLR9 (toll like receptor 9)
- TRAF6 (TNF receptor associated factor 6)
